# CD14 monocyte, bone marrow

Organism: Homo sapiens
Source: Human Reference Atlas ASCT+B tables
Organ: bone marrow

Gene markers (9):
- C1QA (complement C1q A chain)
- CD14 (CD14 molecule)
- CD1E (CD1e molecule)
- CST3 (cystatin C)
- FCN1 (ficolin 1)
- PTGES (prostaglandin E synthase)
- S100A8 (S100 calcium binding protein A8)
- S100A9 (S100 calcium binding protein A9)
- VCAN (versican)

Protein markers (7):
CD14-/lo, CD16+, CD19-, CD3-, CD56+, CX3CR1+, CXCR4+

Located in: Bone marrow
